# ZNF473 (zinc finger protein 473)

Organism: Homo sapiens
Source: ChEA3 tissue library, circulatory
Content: genes co-expressed with the factor in samples of this tissue

Co-expressed genes (300):
CEP72 FAM241B CCT5 DDX27 SYT8 ENTR1 ENO1 ZNF256 CLPTM1L COPS3 RPS6KA1 PRPF31 HSD17B10 MANEAL AHCY PPIH RRP1 TRIM7 GPRIN1 SMYD5 TOP1MT TRAIP NOC2L MISP COCH
CTNNBL1 RRP9 CTU2 IMP4 GSS IDH3B UBE2S EIF6 CYC1 POLR2C ATAD3B CCNE1 C19orf48P BRSK2 TEDC1 CCT2 BRD9 FBXL16 LRRN4 ATAD3A NDUFS3 PHF21B PRSS22 TOMM40 NOP56
CAMSAP3 USP43 KBTBD4 LSR KRT18 CHMP1A ACTR5 TRIP13 TTC4 NEUROG2 KIF2C ADGRB1 NLE1 DLX4 ATG101 MCIDAS BOP1 GPKOW PDZD4 MAD2L2 TERT ZNF593 AATF RHEBL1 ARHGEF16
ZBED2 MYBL2 TP73 SNRPB RECQL4 RAB19 PDCD2L ASPNAT ADRM1 C1QL4 LARGE2 CSPG5 TUBA1C NMU KCTD14 TRAF2 NCAPH2 E2F1 GRK6 OTX1 P2RX5 LHX1 NSUN5 MNX1 CAPSL
NFS1 MND1 RPL8 MT1JP HNF4G CCNO TRMT61A TUBB3 MAPK8IP2 PQBP1 EXOC3 NELFCD UGT2B7 PDZK1IP1 KRT8 IPO4 GJB3 KIAA0319 PRMT5 DLL3 DUSP9 SYNGR3 RPS19BP1 ACD NOP2
NUDT1 H2AB3 WDR5 EIF3I KIRREL2 GALNT14 HOXC13 PAX2 RP13-726E6.2 HRAS ABCF2 BAIAP2L1 HMGB2P1 HES6 INSM2 EIF3B WDR46 SEPTIN14P12 S100A2 HENMT1 TMEM238 CDT1 TTI1 UBL4A DKC1
UQCRC1 H2AB2 C10orf95 S100A6 RAP1GAP FBXO2 CDRT15P10 LBX1 ZIC2 TIMM17B AP1M2 MRGBP VSTM1 UCN2 ITPKA ZBED10P SURF2 C1QL1 PKMYT1 DDX19B SSRP1 LY6K NOTUM GRB7 SFN
RASGEF1C ZNF860 MT1E MBLAC1 TMEM52 CD70 SUV39H1 PCNA SPINT2 RUVBL2 GPR3 RBFA WFDC2 CLPSL2 CFAP20DC RTN4R PLS1 CITED1 KREMEN2 FAM81A STK11IP PIMREG IRX2-DT CA10 DMKN
NBEAP3 NSUN2 TINAG TIGD3 C8orf33 IFNLR1 CENPV C1QBP NME2 B4GALNT1 CATSPERZ KISS1R MRTO4 BRMS1 DISP3 PLP2 GAD1 RP4-583P15.14 POLD2 YDJC ORC1 TBC1D2 UBE2C PUF60 RIMS3
AC007325.4 HDAC3 TRAF4 BRIX1 PFN1 FTSJ1 PEX16 NUP93 COL26A1 CATSPERQ SACK1B CLDN1 SYP HMSD UBE2FP1 NETO1 RBM11 SMPD2 NUP85 KARS1 FAHD2B IL22RA1 PSMC3 PRPF6 PES1
GALR2 CDCA5 BEGAIN CRYBG2 ERI3 PADI1 HKDC1 CHD5 RIPK4 CITED4 RARRES2P6 CDC42BPG ADISSP CTD-2124B8.2 NCOR1P1 DKKL1 TCOF1 GPR156 GPRC5D PDF RP11-501C14.7 MST1R DPH2 HUS1B WWC1
C5orf34 PKP3 APOBEC3B WDR62 EBNA1BP2 CPNE7 RP11-22B23.1 BCL2L12 RNF220 HOXD11 EVPL KRT32 POC1A ATP5F1B PROC DNAI1 SACK1H CDHR1 AUNIP CTD-2331H12.5 OR2B6 LA16C-60H5.7 LAS1L UTP4 DHX35
